Organism: Homo sapiens
Source: GenCC gene-disease validity submissions

Genes (1):
- CLTCL1 (clathrin heavy chain like 1): supportive (autosomal recessive, Orphanet) PMID:26068709

Disease: congenital insensitivity to pain with severe intellectual disability
Identifier: MONDO:0018682
